# CHRYSIN

Organism: Homo sapiens
Source: Probes & Drugs

Targets (79):
- GABRA5 (gamma-aminobutyric acid type A receptor subunit alpha5): biochemical pActivity 5.52
- ABCG2 (ATP binding cassette subfamily G member 2 (JR blood group)): cellular pActivity 5.7
- CSNK2A3 (casein kinase 2 alpha 3): biochemical pActivity 5.05
- GSK3A (glycogen synthase kinase 3 alpha): biochemical pActivity 5.14
- KDM4E (lysine demethylase 4E): biochemical pActivity 4.5
- GABRP (gamma-aminobutyric acid type A receptor subunit pi): biochemical pActivity 5.52
- GABRB1 (gamma-aminobutyric acid type A receptor subunit beta1): biochemical pActivity 5.52
- CDK5 (cyclin dependent kinase 5): biochemical pActivity 5.51
- PIM1 (Pim-1 proto-oncogene, serine/threonine kinase): biochemical pActivity 4.82
- PSMB5 (proteasome 20S subunit beta 5): cellular pActivity 5.26
- CCNB2 (cyclin B2): biochemical pActivity 5.15
- GABRE (gamma-aminobutyric acid type A receptor subunit epsilon): biochemical pActivity 5.52
- CYP3A4 (cytochrome P450 family 3 subfamily A member 4): biochemical pActivity 5.5
- CA7 (carbonic anhydrase 7): biochemical pActivity 6.77
- CYP2D6 (cytochrome P450 family 2 subfamily D member 6 (gene/pseudogene)): biochemical pActivity 4.9
- ABCB1 (ATP binding cassette subfamily B member 1): biochemical pActivity 5.05
- HPGD (15-hydroxyprostaglandin dehydrogenase): biochemical pActivity 5.08
- PTGS2 (prostaglandin-endoperoxide synthase 2): biochemical pActivity 4.59
- SMN1 (survival of motor neuron 1, telomeric): biochemical pActivity 4.85
- CDK1 (cyclin dependent kinase 1): biochemical pActivity 5.15
- MAPT (microtubule associated protein tau): biochemical pActivity 4.88
- HSD17B8 (hydroxysteroid 17-beta dehydrogenase 8): biochemical pActivity 5.0
- MAOA (monoamine oxidase A): biochemical pActivity 5.8
- KMT2A (lysine methyltransferase 2A): biochemical pActivity 4.55
- CSNK2A2 (casein kinase 2 alpha 2): biochemical pActivity 5.05
- GABRG3 (gamma-aminobutyric acid type A receptor subunit gamma3): biochemical pActivity 5.52
- GABRG2 (gamma-aminobutyric acid type A receptor subunit gamma2): biochemical pActivity 5.52
- CA4 (carbonic anhydrase 4): biochemical pActivity 6.27
- GSK3B (glycogen synthase kinase 3 beta): biochemical pActivity 5.14
- CA2 (carbonic anhydrase 2): biochemical pActivity 5.36
- MAOB (monoamine oxidase B): biochemical pActivity 5.8
- GABRA2 (gamma-aminobutyric acid type A receptor subunit alpha2): biochemical pActivity 5.52
- GABRB2 (gamma-aminobutyric acid type A receptor subunit beta2): biochemical pActivity 5.52
- AKR1B10 (aldo-keto reductase family 1 member B10): biochemical pActivity 5.68
- HDAC6 (histone deacetylase 6): biochemical pActivity 6.27
- CYP2C19 (cytochrome P450 family 2 subfamily C member 19): biochemical pActivity 6.1
- GABRB3 (gamma-aminobutyric acid type A receptor subunit beta3): biochemical pActivity 5.52
- OLR1 (oxidized low density lipoprotein receptor 1): biochemical pActivity 4.71
- AKR1B1 (aldo-keto reductase family 1 member B): inhibitor; biochemical pActivity 5.11
- HDAC8 (histone deacetylase 8): biochemical pActivity 4.4
- CDK5R1 (cyclin dependent kinase 5 regulatory subunit 1): biochemical pActivity 5.51
- CYP2C9 (cytochrome P450 family 2 subfamily C member 9): biochemical pActivity 5.3
- CA9 (carbonic anhydrase 9): biochemical pActivity 5.58
- CYP1B1 (cytochrome P450 family 1 subfamily B member 1): inhibitor; biochemical pActivity 7.8
- CSNK2A1 (casein kinase 2 alpha 1): biochemical pActivity 5.05
- ALDH1A1 (aldehyde dehydrogenase 1 family member A1): biochemical pActivity 4.92
- XDH (xanthine dehydrogenase): biochemical pActivity 5.99
- CA12 (carbonic anhydrase 12): biochemical pActivity 5.05
- CYP19A1 (cytochrome P450 family 19 subfamily A member 1): inhibitor; biochemical pActivity 6.13; cellular pActivity 6.3
- GABRA3 (gamma-aminobutyric acid type A receptor subunit alpha3): biochemical pActivity 5.52
- GLO1 (glyoxalase I): biochemical pActivity 4.08
- POLH (DNA polymerase eta): biochemical pActivity 4.83
- PTGS1 (prostaglandin-endoperoxide synthase 1): biochemical pActivity 4.41
- MAPK1 (mitogen-activated protein kinase 1): biochemical pActivity 4.5
- TP53 (tumor protein p53): biochemical pActivity 4.55
- CDK6 (cyclin dependent kinase 6): inhibitor; biochemical pActivity 5.22
- HIF1A (hypoxia inducible factor 1 subunit alpha): biochemical pActivity 5.2
- GABRA4 (gamma-aminobutyric acid type A receptor subunit alpha4): biochemical pActivity 5.52
- CYP1A1 (cytochrome P450 family 1 subfamily A member 1): inhibitor; biochemical pActivity 7.38
- CSNK2B (casein kinase 2 beta): biochemical pActivity 5.05
- CALM1 (calmodulin 1): biochemical pActivity 4.48
- PPARG (peroxisome proliferator activated receptor gamma): biochemical pActivity 4.7
- CCNB1 (cyclin B1): biochemical pActivity 5.15
- MAPK14 (mitogen-activated protein kinase 14): biochemical pActivity 4.4
- CA1 (carbonic anhydrase 1): biochemical pActivity 5.26
- MAPK10 (mitogen-activated protein kinase 10): biochemical pActivity 4.93
- GABRA1 (gamma-aminobutyric acid type A receptor subunit alpha1): biochemical pActivity 5.52
- GABRD (gamma-aminobutyric acid type A receptor subunit delta): biochemical pActivity 5.52
- CYP1A2 (cytochrome P450 family 1 subfamily A member 2): biochemical pActivity 7.08
- RORC (RAR related orphan receptor C): biochemical pActivity 4.72
- HSD17B10 (hydroxysteroid 17-beta dehydrogenase 10): biochemical pActivity 5.0
- CCNB3 (cyclin B3): biochemical pActivity 5.15
- MEN1 (menin 1): biochemical pActivity 4.55
- SLCO2B1 (solute carrier organic anion transporter family member 2B1): cellular pActivity 4.54
- FTO (FTO alpha-ketoglutarate dependent dioxygenase): biochemical pActivity 4.88
- GABRQ (gamma-aminobutyric acid type A receptor subunit theta): biochemical pActivity 5.52
- GABRA6 (gamma-aminobutyric acid type A receptor subunit alpha6): biochemical pActivity 5.52
- GABRG1 (gamma-aminobutyric acid type A receptor subunit gamma1): biochemical pActivity 5.52
- CBR1 (carbonyl reductase 1): biochemical pActivity 6.56
